Gene set: GOCC_MITOCHONDRIAL_COMPLEX_I_INTERMEDIATE_ASSEMBLY_COMPLEX
Species: Mus musculus
Database: MSigDB 2026.2.Mm, GO cellular component
Description: mitochondrial complex I intermediate assembly complex
Exact source: GO:0160295

Members (5):
Acad9, Ecsit, Ndufaf1, Tmem126b, Tmem186
